Streptomyces sp. CL190: curated Gene Ontology annotations
Source: UniProt-GOA
Evidence codes: IDA direct assay

acyltransferase activity, transferring groups other than amino-acyl groups (molecular function, GO:0016747)
- nphT7 (Acetoacetyl CoA synthase NphT7): enables, IDA PMID:20534558

beta-ketoacyl-acyl-carrier-protein synthase III activity (molecular function, GO:0033818)
- nphT7: NOT enables, IDA PMID:20534558

isopentenyl diphosphate biosynthetic process, mevalonate pathway (biological process, GO:0019287)
- nphT7: involved in, IDA PMID:20534558
